Relations of Homo sapiens AGPAT4-IT1 in curated interaction databases, through Pathway Commons

AGPAT4-IT1 interacts with ERRFI1 (BioGRID) [PMID 20351267].